Organism: Homo sapiens
Source: TransmiR v3, literature

Activated microRNAs (6):
- hsa-mir-92a: PMID 19148830
- hsa-mir-19b: PMID 19148830
- hsa-mir-19a: PMID 19148830
- hsa-mir-18a: PMID 19148830
- hsa-mir-20a: PMID 19148830
- hsa-mir-17: PMID 19148830

Transcription factor: TLX1 (T cell leukemia homeobox 1)
